Organism: Mus musculus
Source: miEAA, GO Annotations indirect mature

microRNAs (3):
mmu-let-7b-5p, mmu-miR-15a-5p, mmu-miR-340-5p

microRNA set: xylose binding (GO:0033222)
